# multiple mitochondrial dysfunctions syndrome 10

Organism: Rattus norvegicus
Source: Alliance of Genome Resources disease annotations
Evidence codes: IEA electronic annotation

A multiple mitochondrial dysfunctions syndrome characterized by proximal and axial muscle weakness, fluctuating creatine kinase elevation, respiratory insufficiency and central nervous symptoms, including learning difficulties and neurobehavioral comorbidities, that has material basis in compound heterozygous mutation in the CIAO1 gene on chromosome 2q11.

Associated genes (1):
- Ciao1 (cytosolic iron-sulfur assembly component 1): implicated via orthology, IEA based on CIAO1 (Hsa)

Identifier: DOID:0070737
Synonyms: MMDS10
Parent terms: is a autosomal recessive disease; is a multiple mitochondrial dysfunctions syndrome
